Organism: Danio rerio
Source: Alliance of Genome Resources disease annotations
Evidence codes: IEA electronic annotation

Associated genes (26):
- alp3 (alkaline phosphatase 3): implicated via orthology, IEA based on PHO8 (Sce)
- alpi.1 (alkaline phosphatase, intestinal, tandem duplicate 1): implicated via orthology, IEA based on PHO8 (Sce)
- alpi.2 (alkaline phosphatase, intestinal, tandem duplicate 2): implicated via orthology, IEA based on PHO8 (Sce)
- bglap (bone gamma-carboxyglutamate protein): marker via orthology, IEA based on BGLAP (Hsa)
- bglapl (bone gamma-carboxyglutamate (gla) protein, like): marker via orthology, IEA based on BGLAP (Hsa)
- bmp4 (bone morphogenetic protein 4): marker via orthology, IEA based on BMP4 (Hsa)
- cd40 (CD40 molecule, TNF receptor superfamily member 5): marker via orthology, IEA based on CD40 (Hsa)
- cd40lg (CD40 ligand): marker via orthology, IEA based on CD40LG (Hsa)
- ctnnb1 (catenin beta 1): marker via orthology, IEA based on CTNNB1 (Hsa)
- ctnnb2 (catenin, beta 2): marker via orthology, IEA based on CTNNB1 (Hsa)
- enpp1 (ectonucleotide pyrophosphatase/phosphodiesterase 1): implicated via orthology, IEA based on ENPP1 (Hsa)
- erbb2 (erb-b2 receptor tyrosine kinase 2): marker via orthology, IEA based on ERBB2 (Hsa)
- fgf23 (fibroblast growth factor 23): marker via orthology, IEA based on Fgf23 (Rno)
- gpx1a (glutathione peroxidase 1a): implicated via orthology, IEA based on GPX1 (Hsa)
- gpx1b (glutathione peroxidase 1b): implicated via orthology, IEA based on GPX1 (Hsa)
- gpx3 (glutathione peroxidase 3): marker via orthology, IEA based on Gpx3 (Rno)
- mgp (matrix Gla protein): implicated via orthology, IEA based on MGP (Hsa)
- mthfr (methylenetetrahydrofolate reductase (NAD(P)H)): implicated via orthology, IEA based on MTHFR (Hsa)
- pla2g7 (phospholipase A2, group VII (platelet-activating factor acetylhydrolase, plasma)): implicated via orthology, IEA based on PLA2G7 (Hsa)
- pth1a (parathyroid hormone 1a): implicated via orthology, IEA based on Pth (Rno) | marker via orthology, IEA based on Pth (Rno)
- pth1b (parathyroid hormone 1b): marker via orthology, IEA based on Pth (Rno) | implicated via orthology, IEA based on Pth (Rno)
- runx2a (RUNX family transcription factor 2a): marker via orthology, IEA based on Runx2 (Rno)
- smarca4a (SWI/SNF related BAF chromatin remodeling complex subunit ATPase 4a): marker via orthology, IEA based on Smarca4 (Rno)
- sparc (secreted protein, acidic, cysteine-rich (osteonectin)): marker via orthology, IEA based on SPARC (Hsa)
- spp1 (secreted phosphoprotein 1): marker via orthology, IEA based on SPP1 (Hsa), Spp1 (Rno)
- tagln (transgelin): marker via orthology, IEA based on Tagln (Rno)

Further genes annotated to more specific terms (58):
pdgfbb naa60 oclna abcc6a oclnb clcn5a slc29a1a clcn5b lsm11 pdgfrb rnaseh2a notch1a galnt3 il6 golgb1 abcc6b.2 agt rnaseh2b notch1b slc20a2 cmpk2 samhd1a lbr clcn3 slc34a2b
tnfrsf11b atp5f1d xpr1b gsna nt5e abcc6b.1 pdgfba clcn4 plex9.2 rnaseh2c gsnb rrp12 adar pik3r1 slc29a1b si:ch211-117c19.1 sod2 ammecr1 jam2b myorg kl fam20a jam2a fbn1 ifih1
polg2 brd4 sod1 xpr1a samd9l slc34a2a isg15 phactr1

Disease: calcinosis
A calcium metabolism disease that is the result of the formation of calcium deposits in any soft tissue.
Identifier: DOID:182
Synonyms: calcinoses; Microcalcification; Microcalcifications; Microcalcinoses; Microcalcinosis; pathologically calcified structure
Parent terms: is a calcium metabolism disease
Child terms with annotated genes: CREST syndrome (1); basal ganglia calcification (22); normophosphatemic familial tumoral calcinosis (1); hyperphosphatemic familial tumoral calcinosis (4); hereditary arterial and articular multiple calcification syndrome (10); Greenberg dysplasia (1); pulmonary alveolar microlithiasis (2); nephrocalcinosis (11); diffuse idiopathic skeletal hyperostosis (2); Pseudo-TORCH Syndrome (2); Calcification of Aortic Valve (4); Vascular Calcification (4)
